# ZNF589 (zinc finger protein 589)

Organism: Homo sapiens
Source: ChEA3 tissue library, endocrine glands
Content: genes co-expressed with the factor in samples of this tissue

Co-expressed genes (300):
ZNF33B, CCDC191, KMT5B, SECISBP2, OR2A7, TMEM232, COL25A1, UQCRFS1P3, BNIP3P26, RNPC3, ZNF875, KDM1B, CUBN, CYCSP34, NCAPGP1, CAT, DEFB122, UBR2, FAM217A, DZANK1, CTD-2262B20.1, AGGF1P1, SMC6, ZNF658, ZNF658B,
BRD10, GPR20, RSPRY1, RP11-89K10.2, NANOGP5, KRT8P15, AL356053.1, TARBP1, RBM26, NHLRC3, SPATA7, RBM39, ELMO1, FRA10AC1, RALGPS1, PLEKHH1, TRIM66, NIP7P3, WDR72, OR1F12P, RP11-332L8.1, PPP1R21, KSR1, NPHP3, GOLGA8N,
KRT18P62, PHF12, EFHC1, AMY2B, KNOP1P2, RP11-1110J8.1, H1-7, PRG2, RP3-389A20.5, RP11-207F8.1, RP11-809H16.3, PRDM5, ZSWIM5, RP11-616K22.1, C12orf76, RP11-157L3.9, ALDH1A1, TESPA1, PPP1R26P4, RP11-432M8.5, MTATP6P15, OR2Z1, EPM2AIP1, AP000949.1, MTCO3P15,
RP11-1360M22.2, MTAP, RCOR3, GIT2, RP11-261C10.8, KRTAP12-1, MMP26, KRT18P18, RP11-1081L13.5, OR2AT4, SEMA5B, PRAMEF34P, AC012354.8, RP11-639F1.2, NMUR2, AGGF1P10, RP11-551G24.3, GARIN3P1, MAGI1, CICP17, RP11-432B6.3, OOSP2, ATP5MGP4, RP4-682C21.2, LILRP2,
RP11-588D3.1, NOS2P1, EFCAB6, VEZT, RP11-321E2.2, PRDM11, ACAD8, AC090960.1, PTPN2P1, SLC9B1P1, SYTL3, TTC3, SUN5, NKTR, RP11-113D6.3, FAM110C, CTC-479C5.6, GLG1, SLC9B1P2, FNBP4, ECHDC2, RP11-626K17.5, ANXA2R, KRT36, RP11-776K3.1,
CPQ, NF1P12, VCY, VCY1B, RP11-578F21.4, SLC6A6P1, L3MBTL4, OCM2, TRMT9B, SNRPGP15, YPEL4, USP48, STSP1, UBAP1L, TRIM2, TG, Z95704.3, PIK3C2B, BDP1P, CDY6P, TSPAN16, AGGF1P2, KLHL3, CDH5, ALPK1,
PARP4P1, LYPD2, ENOSF1, N4BP2L2, RP11-552E4.3, FOXD4L4, SASH1, CDO1, OR51B6, RP11-109E12.4, CICP24, ECSCR, WDR19, MTERF4, ZMAT1, MYO7B, PCDHB3, CLEC2D, LUC7L, PKD2L1, EPHA3, LYG1, MBD3L2, NOS3, SETD5,
NANOS2, ZNF182, MAB21L2, HOMER1, DNAH7, RP11-342L8.2, NBPF11, ASAH1, PAX8, CYBRD1, PTPRM, AP3B1, RP11-643G16.3, RMDN1, RPL12P20, PFKFB2, LRRCC1, RP11-484L7.2, RP1-99E18.2, RP11-216M21.1, LRRC2, TEK, CFAP70, RPL21P32, POLI,
RP13-638C3.6, FAM187B, RP11-492I2.1, ZNF705B, USP40, TSHR, C2CD5, BPTF, LRRC37A2, COL4A3, RPL23AP21, SETP10, DMTF1, MCF2L, DNAAF9, RP11-582E3.4, POGZ, TTLL1, MAN2B2, CBR4, RP11-433C9.3, RNASEH2CP1, CT45A5, RP11-449D8.3, MATN2,
ATL2, GLCCI1, SLC20A2, PAN2, VN1R110P, KIT, BMPR1A, SHPRH, SNED1, SLC24A1, KAT6B, RP11-529A4.9, RP11-6J24.3, PDE1A, LRIG3, RBMS2, BBS4, NOS2, RP11-358N4.5, MTR, GS1-388B5.3, RP5-837I24.5, STXBP5L, NTRK2, AC006335.2,
RP11-107G24.3, DIPK2B, ERMARD, TENT2, APBB2, SUPT20H, CNOT7P2, ADD3, TRMO, GCC2, THAP12P6, MYO5C, ITGA9, PNISR, ZNF334, SORL1, PARP8, FBXL5, RAP1GAP, RFESDP1, NEK11, SREK1, RP11-344N10.4, FBXO16, SETD3,
LRP8, UBN2, AC005477.1, DDX17, SCUBE3, FBXO34, ABAT, ZNF603P, PTPRB, NPM1P8, BBS9, TMT1A, DZIP3, RP11-333E13.2, SYNE2, FGFR2, RP11-848G14.5, RP11-110J1.2, RFX3, NCOA5, HERC2P2, KRT8P4, GS1-124K5.9, OAT, ANGPTL3
